Gene list: HSF2
Species: Homo sapiens
Database: Harmonizome dataset JASPAR Predicted Human Transcription Factor Targets 2025
Description: heat shock transcription factor 2. The protein encoded by this gene belongs to the HSF family of transcription factors that bind specifically to the heat-shock promoter element and activate transcription. Heat shock transcription factors activate heat-shock response genes under conditions of heat or other stresses. Alternatively spliced transcript variants encoding different isoforms have been found for this gene. [provided by RefSeq, Jul 2011] (NCBI Entrez Gene Database, 3298)
Link: https://ncbi.nlm.nih.gov/gene/3298
Set type: transcription factor
Association: target gene-transcription factor associations predicted using known transcription factor binding site motifs
Measurement: association by computational motif search

Genes (2500):
H3C7, H4C15, PRR20E, PLA2G5, GPR141, CHGA, DSPP, ZNF614, SLFN14, FDCSP, ZNF547, CLIC2, RAB9B, RAB33B, OTUD6B, SERPINI2, TEX50, TMPRSS11D, GIMAP4, RIMBP2, ZP3, CDH19, OR5T2, DAOA, DMRTB1,
FABP2, PCDHGA12, MFAP5, CLEC12B, SYNGAP1, LRRN4, OR14C36, DMAC1, METTL2B, GPR82, TFEC, FTO, OR8H3, MROH9, BUB1B-PAK6, OR8H2, ALG10B, KLHL6, PPP1R3A, MRPL30, GRID2, KIR2DS4, PSG8, TPD52, LNX1,
OR4F17, GALNT3, PRR23D2, DEFB107B, OR4K15, STRADB, OR10G9, LSG1, TMPRSS11B, SREK1, DYNC1I2, SCYL2, FPGT-TNNI3K, UBE2E3, OR5AK2, CEP128, KRT222, OR11H7, OR5H1, LTBP4, SNRPN, CT45A8, IER5, OR52M1, OR8G5,
IRF2-DT, CASP5, PCDHGA6, METTL2A, MMP3, ANGPT1, SPATA25, CD86, TMEM14A, ERMP1, OR8J3, IFNB1, ZFYVE9, OR5L2, CAPN3, FTL, ATP1A4, MS4A18, GSTO1, KIR3DL1, METAP2, POLR1H, OR2T33, LIFR, PAGE4,
MCEE, RNF180, HELB, SLITRK6, PGAP1, CEP41, MMP26, OR4M2B, WASH8P, OR2A42, ATP1B4, OR14A2, KRTAP15-1, CTNNA2, ARHGEF9, MAGOHB, CDH17, CFH, MRLN, SPINK5, CHURC1-FNTB, KIR2DS2, PNLIP, RGSL1, ACOD1,
EPYC, PLAC8, RNASE12, CPAMD8, A1CF, CFAP206, PMPCB, SCCPDH, CTAGE8, HLA-DQB2, OPN1MW3, DNAJC12, KCNU1, HBS1L, POLR1A, OR5H14, AKR1C3, CLEC2A, SUPT20HL2, TTPAL, TRIM43, OR2T1, OR2T5, GYPE, IL23R,
KRTAP13-4, MRC1, ANGPTL5, SH3YL1, WNT8B, KEL, ATP6AP2, GPATCH2, DPPA5, NHSL2, HOXC6, CPB2, UGT2A3, PHC1, UTP14C, TBC1D19, PPIAL4E, GBP5, TANK, FEM1C, RCBTB2, IFNA2, MORF4L2, POU1F1, CHRNB1,
DEFB121, UGT2B15, SPATA17, SLC26A7, SGK3, FCRLB, OR9G9, EPHX2, IFNGR2, CXCL10, TEX47, NTS, NDUFS4, OR4C11, TRIM23, UBE2NL, ITPRID1, FAM170A, ENTPD1, FSCB, FCGR2C, RGS18, RAB37, TDO2, SAMD9L,
SORBS3, SFI1, SPPL2A, RPA4, ZNF518B, SATL1, ZNF711, DEF6, AMBN, ATL1, TPD52L3, FANCL, KRT26, MEP1A, DCAF13, CDC5L, TACC2, COL10A1, AGR3, TMEM255B, NLRP4, EIF3B, SNX8, BANK1, PTHLH,
KIF9, RUSF1, CD84, CRIPT, IFNAR2, CRNKL1, SELENOP, IL33R, IL18R1, SMPX, IFNK, DYSF, BORCS5, DEFB128, XNDC1N, DUS4L, OPN3, LCE2D, TAAR9, UBXN4, PRH2, GARS1, CEBPZOS, ADH7, TM4SF20,
BACE2, OMG, RPL15, WASHC4, DNAH11, ALG13, CD200R1, TNNT1, MAL2, DNAJB7, OR2L13, ARHGAP15, POU6F2, PCDHB5, SLC39A8, DAB2, TBR1, OR4K1, TBX15, OR2AK2, HTR1E, CD5L, ARHGEF33, PELI2, ZNF431,
DEFB104A, SEPTIN7, SPINK1, DDC, MUC15, KRTAP27-1, DDI2, OR5AS1, TNFRSF17, H3C13, ARHGEF38, MTERF2, LIPJ, CHRNA1, KDM5D, UTP23, TTR, VSIG2, HSFY2, FERRY3, FLRT3, BRMS1L, GMNN, TRIM6-TRIM34, ADAM18,
OR9A4, EBLN2, PCDHA3, H3-3A, CLEC1B, MPHOSPH10, GSN, OPN4, DCSTAMP, POC1B-GALNT4, MYLK4, FAM90A1, KRT24, MGST1, GALNTL6, KLRC3, OR10A6, FAM187A, SUCLG2, DNAJC5, OR2L5, ZNF491, CCND1, PANK2, C8A,
GDF3, DMAP1, ZNF383, ZNF585B, PLEKHA1, HIVEP2, IL17F, TSC22D2, CAV1, LUZP2, SMAD5, MAGEC3, PSMA6, CCDC7, OR6C75, POLG2, PMP2, KGD4, CD55, GTF2E1, OR4E2, MITD1, ZNF451, PPIG, SPAG17,
MEP1B, ARPP21, OR4N4, OR4N4C, VEGFD, NANOS2, P2RY10, COPS3, SH2D2A, CFAP65, OR10Z1, STMN2, DPPA3, STAT1, TIPE2, TNFAIP8L2-SCNM1, PRAMEF19, SLC36A1, DEFB125, ARMCX5-GPRASP2, UBE2R2, MMP13, DLC1, TARP, ERLN,
H2AC4, PCDHB11, TMEM176A, STAT2, LRRC17, SAMD13, ZNF117, ERV3-1, CLVS1, IFNA13, FARSA, DISC1, TRIM49, MMP10, CTXN3, RPS26, SRFBP1, FAM13B, SSPN, UBD, ZEB1, CTAGE1, NCF2, OR6C3, CDH26,
TRIM51G, RXFP1, LMBRD1, OR8B2, OAS1, PPFIBP1, OR10H3, USP50, TXNDC8, IARS2, FAM81B, SLC39A13-AS1, PCDHB16, IFNW1, ARLN, MAP3K7CL, OR12D1, FAM186A, CRISP3, PCDHA1, OR6C4, CSTA, RCAN2, SINHCAF, PSMC1,
OTOL1, DNAH17, SERPINA9, DSE, COL17A1, USPL1, BCL7A, DTX4, PPIAL4G, LDHB, FAM149A, FSBP, RASSF9, LRRIQ3, FPGT, COL4A5, SRGN, INPP1, OR11L1, OR8I2, TSEN15, UGT2A2, DDR2, TXNDC9, CSE1L,
HSPA6, FBXO47, IFNA14, CLEC3A, DCBLD1, PPIAL4H, ALDH8A1, PPIAL4D, RPS19BP1, ZSWIM2, FGF13, OR2L3, RAB3IP, CCDC180, STK31, DEPDC4, KLK9, SCP2D1, SLC38A1, RASSF3, CEACAM1, SCN10A, UGT2B11, GABRA5, HSBP1,
TMPRSS11F, PTH2R, SLC5A11, OR8K3, NUP160, NRXN1, DEFB106B, OR2C1, ZSCAN22, GPX6, GSTA5, ZNF275, LYZL2, ZNF107, CASP1, PRRG3, PRAMEF11, AKAP17A, BAALC, ULK3, DTD1, TNIP3, GRIK5, BCAS4, DACT1,
IAH1, HSPA1A, HSPA1L, HSPB2, NT5C1B-RDH14, PCDHA5, TMC2, DIS3L2, SLPI, RERGL, TMEM236, ENDOG, TOGARAM2, PRAMEF26, STX3, GSTA2, KRTAP8-1, RRAD, OR5K2, CTSO, CT45A7, KCNJ8, URM1, LRRC70, ZC3HC1,
MANEA, LGALS9C, CD99, TESPA1, CHD4, SLC35A1, TMPRSS11E, RAB40AL, KIFC3, ZNF646, ZNF668, TF, APOLD1, DNAJB8, NKAPD1, SIAE, OR9H1, DNAJB13, HLTF, CBY2, LGALS16, FLG, COL6A5, DPT, PLEKHO2,
VPS53, CENPQ, MMUT, CXCL13, RNF7, PSMA1, PDE3B, OR51F2, EXOC4, ANKRD22, OR10V1, DYNC2LI1, LPIN1, LRIG3, FAH, CFHR4, SLAMF8, CBLN2, MIURF, KIF20B, ARL5A, OR10P1, FUT4, PIWIL4, GFRAL,
ANXA1, CD109, MPZ, PHETA2, OR8J2, MTMR3, MAPRE2, KLK6, AMY1C, SNX16, NBPF4, LIPK, SPRY1, DOK2, GIMAP5, DNASE1L3, SPDYE8, EIF5B, KRT1, HBD, KLRB1, PUM2, OR8B8, LDLR, FGB,
IFNG, KBTBD12, CD40LG, CTSS, ODF1, DSG2, IFNA6, SEMG1, OSR2, MOGAT3, PRAMEF10, PKHD1, PANX1, FAM114A1, RTL9, SELE, ZNF326, CYP2C8, FERMT2, ZC3H11C, ASZ1, EVC2, PRAMEF6, IL31RA, TMEM109,
CCDC54, IFNA5, CNGB1, DNAJC10, SNW1, OR1M1, CAPRIN1, PLXNC1, PHYH, GZMB, DCUN1D5, GFI1B, FOCAD, GNGT1, EPPIN-WFDC6, GRXCR2, S100G, ST8SIA1, NDUFA9, AKAP3, PF4, FMC1-LUC7L2, ITGB1, GALNT15, RB1CC1,
LGALS3, KYNU, CCN5, MOB4, CRNN, PKIA, CMKLR1, CDH20, ALDH1L2, FYB1, EIF4EBP2, BPGM, PM20D1, SMCO2, CACNA1E, G3BP1, IL1RAPL1, OOSP4A, POU2AF2, OR5H6, GPBP1, ALG8, PSG11, RALGPS2, ZDHHC22,
PPM1A, POLR3B, SPMIP4, PCSK9, MAPKAPK5, FLII, DEFB135, NT5DC4, ADAMDEC1, CEACAM8, YLPM1, CCDC191, IFI44L, TMEM125, LECT2, BASP1, GPR85, STOML1, SOCS2, ARMS2, XYLT2, AHSG, SLC35A3, DAZ2, DAZ4,
ATP2C1, SRC, GRIA1, TPST2, ZNF454, PCDHGA1, SLC17A4, PYROXD1, SLC2A9, RAD51AP1, CLTC, DEFA6, METAP1, OR5B12, TMEM225, DCAF11, CECR2, GK2, SCAND1, GARIN3, STATH, AP1G2, AFF1, TXLNA, ZNF85,
ANO5, ZNF418, PKD1L3, TFAP2B, SPACA7, LUM, NPS, LAX1, GZMH, RERG, OTULIN-DT, SLC40A1, HLA-DQA2, MBNL2, ARSH, DUT, TMPRSS3, OR5T1, TUT1, B3GNT3, RNF212B, FBF1, USP25, FARP1, FUT8,
ABCD2, SREK1IP1, LRTM3, ZNF8, OR5D14, OIT3, CALHM4, FCGR1A, GRM3, AGL, STAMBPL1, OVCH2, RCC1, AP3B1, OR51L1, FCER1A, GSG1, OR2C3, OR52I2, GNG5, SRY, GPR174, KRTAP24-1, CNKSR2, GCNT3,
CCDC77, P2RY13, STC1, CCDC85A, LIMK2, RHAG, AMY2A, FBXO28, DLX6, AKAP4, CAPZA3, PLCZ1, AHR, FBXO40, PEX26, SAMD9, NLGN4X, OR6P1, CTSH, CPE, POLR2C, ZNF648, TRPM8, IMP4, SLC23A1,
SYBU, MFAP2, DEFB4B, PCDHGA3, PRSS38, BLID, HSFX3, AMY2B, RNASE3, ZNF208, MSI2, NDUFAF5, COMMD3, SMPD2, LPL, EIF5AL1, OR1C1, ACADM, TMEM128, MFSD1, ZBTB4, POLR2A, DNAH5, GPX8, GPD2,
PHF14, CNTN6, LGALS14, TREML1, TRIM22, OR1N2, VEPH1, SH2D1A, HPGDS, SPIC, TNFAIP6, SERPINB10, SENP8, CXCL8, PARD3, PPP3R2, INSIG1, MAGEB3, SEMA3E, FGFBP2, OR4A15, SLC25A31, NPRL3, SNX11, BACC1,
MYH13, SLCO1B1, CHAF1B, TOP2A, SLC39A10, GALNT14, NRSN1, GART, SON, ATP6V1G3, MTRF1, KRTAP22-1, PRAMEF18, AK7, FCF1, AREL1, GIMD1, CEP44, NDUFB8, SCHIP1, TP63, PAPPA, OR4K17, GHRH, OR51I2,
SLC8A1, UBA5, OR4Q2, CDK5RAP3, CYLC2, MMAA, ZNF160, CSTF2T, ATRIP, OR6K6, ADORA2A, OR8B3, P2RY12, RLIG1, PECAM1, OR10A4, MS4A10, PCDHA11, BTN2A1, DUT-AS1, ACKR4, PROX2, TEX264, CCDC125, CSN1S1,
ETS1, TNFSF13B, ACE2, WDPCP, SLC7A9, TMEM141, UTP14A, OR2K2, GCA, TLL1, OSTC, CFHR3, TEX101, RUBCNL, FABP12, B3GNT2, ERVK3-1, KIFAP3, SLC6A15, TOPAZ1, FAM167A, ZNF578, CYP19A1, MAP4K2, MGAM,
AMDHD2, PIRT, CFHR2, CCRL2, IGSF6, ZFHX3, VAMP7, LRRN3, BPNT1, TRIM61, USP17L10, OR1B1, MTMR2, ENKUR, SEMA4F, MTARC2, RNF43, RNASE7, MMP7, OR2J1, ZNF221, OR52I1, MACIR, PTGFR, ADAD1,
ACSM2A, HTN1, EFCAB9, NANOGP8, CALCRL, OR10H4, FAM110A, LSM5, AVL9, LAIR1, CTAGE9, CTAGE6, WDR41, TLR4, DSG3, GCFC2, PDGFRA, TRAF3IP3, CDC20B, ZFYVE16, CYP4Z1, ST18, NR1H3, FCGBP, UTS2,
IL13RA1, COL28A1, GTF2A2, AASDHPPT, GREM1, ZC3HAV1, SULT1C4, OR14J1, CRYBA1, PLN, PYCARD, CETN2, NSDHL, CCDC117, TENT5B, FOXD4L4, TBC1D3K, PNLIPRP1, SEMA3A, ZBBX, FAM151B, UCHL1, ABHD4, KCNH5, HNF1A,
PNISR, DSG4, METTL25, DYTN, STOML3, CLHC1, CCDC30, SLFN12L, C1GALT1, LORICRIN, GRAMD1C, ZBTB10, LRCOL1, DDX11, OR5A1, SUPV3L1, COBLL1, PCED1B, EIF2S3, CYP2J2, SLC5A12, FBXO4, OR1A2, KHDC4, FBXW12,
CCDC175, SKAP2, ACTL7A, CD200R1L, OPRD1, NOX3, GET1, MSANTD3-TMEFF1, LAMP2, SH3GLB1, SERPINA7, IL2, SPRR2A, ATP10D, ANXA10, THBS4, OR6K3, TMOD1, FAM240B, GLMN, CFI, TMEM37, TOB1, LMOD2, FLRT2,
TCEA1, IGF1, CYP4A11, ATXN3L, SH3D19, CSRP1, HAPLN2, STX4, PATL2, B2M, HPX, UBASH3A, PCDHB2, PPFIA2, SAXO5, GAGE12B, SLC45A2, REG1A, DCK, BMPER, LRRC39, LIX1, SOSTDC1, WDR49, MRRF,
TRHR, DCN, OR4N5, IL18RAP, EFCAB10, RWDD1, MED7, NUBPL, TCAF1, KRTAP21-2, PACRGL, TOX4, ACTN3, ZDHHC24, SUMF2, TVP23B, PABPC1, EDNRB, ITIH2, DMTF1, H2BC4, OMD, PRDM1, KIAA0232, TMEM95,
FRY, MYL12B, SHISAL2B, C1QTNF1, CTSZ, ARL14EPL, SPAG16, SASH1, STAT4, STX19, GLI2, MALRD1, ELF3, PCDHGA2, HTR3B, HSPH1, DNAJA1, APTX, MYO6, IZUMO1R, ASB14, SSB, LMAN2L, IL23A, MLPH,
TIMM21, CNTN1, NR4A1AS, TEKTIP1, SCN3A, MCCC2, ANGPTL7, RGS6, SYNE4, IL21R, GDPD1, CASR, MBD3L2B, FOXN4, ABCB5, OR2T27, DNAJB2, RBM4B, KLK13, BTNL8, PLS3, OR4P4, ZNF564, ATP6V1G2, OCM,
LAMB4, TTC27, OR10G4, COL7A1, ZNF839, HIC2, DPEP2, LGALS13, GSDMC, KCNH8, CXCL11, CALCA, AREG, OR10AG1, ZNF395, LY6G5B, BUB3, FGFBP3, PSG3, BECN1, BCL2A1, NSG1, ACTL8, RNF148, MAGED4,
CEPT1, SMC5, ITGA2, VSTM2A, ENGASE, PCDHGA10, COL4A6, ZP4, PEX13, RPL34, RBL2, IL12RB2, TRIM49D2, PKD2L2, NAP1L3, FAM133A, KCNMB3, SLC35G2, PCDHGA4, FAM227A, CBY1, FCHO2, REXO5, ABT1, OR5AL1,
PRSS58, CLEC6A, ZNF536, MED10, UBR1, POLR3GL, ANKRD34A, TSPYL6, GSTA1, OR10R2, FBXO25, TSPAN11, UMOD, OR52B4, TGM7, SSX1, MPP4, SEMA6D, ZNF563, RBM8A, MRPL48, LIPH, CD81, MAGEB17, KLHL8,
SNX2, TECTB, UGT3A2, GEN1, PPP1R1C, NTM, ELMOD3, RETSAT, ADAM29, IL1A, COA6, FCGR2B, IL12B, GEMIN2, CEACAM6, VWDE, RNF121, CATSPERQ, SIRT6, ANKRD24, LRIF1, MYBL2, LTF, ATP6V0D2, ABHD1,
AP1S1, SPACA5B, CCKAR, TRMT11, WASL-DT, RPS4X, COL3A1, BCAP29, MTHFD2, TMEM140, AGBL5, ZNF419, RGS5, HSPA9, TSLIG1, RTCA, RBBP4, PBX4, PLG, SPRR4, FBXW10, OR5D13, HMCES, EFCAB3, OR1J4,
EPDR1, CLCA2, CTNNA3, STYXL1, IL36RN, VGLL2, HAAO, PRR5, VPS26A, IL2RA, AKAP7, CLDN20, ASCL3, KRT2, ITLN2, SP140, ELP2, SLC39A6, FANCC, OR4L1, SNRPB2, XPNPEP3, ST13, IFNA17, CT45A10,
MYOZ2, AMY1A, DEFA5, IFNA21, MTARC1, ANP32D, MAP3K8, CRISP1, QTRT2, SPINT4, EEF1AKMT4-ECE2, KATNB1, TGM4, GNPDA1, SOD3, CDHR3, ATXN7L1, ZNF696, NEU2, IL36B, ICE1, ERGIC3, AGBL3, FUNDC1, SLC16A4,
SSU72L6, DHCR7, PATE3, DDX5, IFNA7, CNTNAP1, RPL39, ZNF613, SLCO2B1, COG5, DCAF8L2, PSG7, DUS4L-BCAP29, NDUFA10, MC2R, PAFAH2, TMEM178A, SLC25A12, DEFB107A, GAD1, PAPPA2, ATF6, GSTK1, MED23, ENPP3,
RANBP3L, MYH11, CLDN24, CATSPER3, CSRP3, GLRA2, SPRY2, NFKBIL1, VPS13B, ERMAP, PWWP3B, ZDHHC1, TMEM139, PGPEP1L, SMIM21, IFIT2, MELK, ANXA4, KLB, KLRC4, HSD17B7, SCEL, CAMKK1, FBXO22, FNDC7,
NAGLU, ALKBH5, NOL6, SMIM11, DNAJB4, OR4C46, TYR, NEU3, BCL2L12, LIMS3, UQCC1, ITIH6, HTR2B, ROBO3, SMARCA2, PCDHGA11, ZNF260, GDF2, NDUFA6, APOD, SULT1B1, BICRAL, PRAC2, KCNG4, BOD1L2,
CETN1, OR7G2, PYHIN1, PARP1, DDX1, PNLIPRP3, TIAM2, EGFL7, GRXCR1, CFLAR, TOMM20, RPUSD2, HSPA5, TRIM64C, PPP1R2, SLCO1C1, TPX2, RHOJ, OXA1L, FOXR1, SRPK2, QPCT, UTP4, TAAR2, KRTAP21-1,
IGFL4, OCM2, CSNK1A1L, CRIPTO3, PDE12, RIPPLY2, ANKLE1, KRTAP9-1, CHMP4C, EIF2B5, AP3S2, TMEM8B, CD48, PALLD, ZNF317, CDH11, LRRC8C-DT, SLC9A9, SMCO1, ZNF83, ZNF784, PLIN1, SLC35A2, ZSWIM5, NRIP3,
HIGD1A, HSFX1, EDNRA, SLC4A4, OR52E2, RBM44, OR51E1, LRP5, IZUMO1, GIMAP1-GIMAP5, ZFHX4, SPICP3, AMBP, OR6Q1, ACBD7, CCNT1, MECR, SELPLG, PPM1B, PSG5, GAGE10, SPINK4, SYTL5, CFAP141, TTLL3,
ADAM32, POLE3, ZNF382, OR1K1, IBSP, KRABD1, LY6G5C, IYD, KLF7, IGSF11, TEX55, OR56B1, VNN1, SLC12A5, CBLIF, HEMK2, SLAMF1, PKLR, ACTG1, HEATR3, ELOVL3, VSIG4, WDR33, HTR5A, ALDH1A2,
FOSB, CNDP2, LANCL1, MSTN, RIOK1, OR2I1, INPP4A, FMNL1-AS1, EYA1, OR56A4, SSU72L3, RBM7, PI3, B3GALT2, LYZL4, NGF, MFGE8, OR8D4, NKAIN3, SLC43A3, SF3B4, PDCD1LG2, RBM34, SNRNP27, TSBP1,
DNAH6, REXO4, COLEC12, FCRL1, TRIM40, OPTC, NFIB, CAPNS2, ADPGK, UGT1A9, IFI27, TP53BP1, POLK, GJC3, SLC22A2, IMPG2, CCL2, TAS2R46, SPSB2, ZNF33B, IGFL1, MMP28, ACTR3B, CCDC13, SLC10A2,
SCAMP2, SPATA9, OR3A1, FAM107B, TIPARP, PMEPA1, NCAM1, KRTAP1-3, ASB15, CD53, FGFRL1, TMEM100, SAPCD1, KCNK18, DST, BEND6, OR9Q1, MYH8, SECISBP2, PPP3CA, SSU72L2, GCM1, CEP152, DNAJC24, DCDC1,
OTOP1, PRB4, ZNF407, HECA, SPATA31H1, PATE1, NKRF, ZNF138, EFNA3, KIAA1614, ABCA8, ASTE1, MLIP, NUP58, MLLT10, CMPK1, ZC3H11B, LAMTOR5, MUC19, CYP4A22, LSM2, DUSP29, H3-7, COX7B, TMCC2,
ZNF385D, MBD3L5, ANAPC15, CROT, GPX5, OR4K2, COG4, P3R3URF, LNCEGFL7OS, PCDHGA9, MBD3L4, PRXL2A, SCFD1, FIG4, USP11, CSAG2, MGA, ERVV-2, INHA, HOXC11, DCLK2, SLC22A1, ABCG1, TXNIP, BMP5,
CCDC39, ZCCHC3, GTF2H1, KBTBD2, DLAT, ORC5, MAP7D3, MAPK7, OR2M2, BTNL3, PML, PIH1D2, JARID2, MAML3, SKIC8, CLEC10A, HHLA2, EXOC7, NPRL2, MSANTD1, BANF2, RGPD1, TMEM267, ASIC4, MSMB,
GALNT11, PTPRQ, NTNG2, SRSF10, ARHGAP25, ZNF559, ZRANB2, HNRNPA1L3, CPA2, TMEM81, SLC34A2, MAGEB1, KDM5A, CHRM5, MAGI3, LSM6, SELENOM, MDFIC2, EEFSEC, TMEM170A, KRTAP9-9, PPAN-P2RY11, MDFIC, PPARD, ZNF286A,
AMY1B, LCE3A, FMO4, MITF, ADCY10, TMEM184C, LMNTD1, SPADH, HLA-DRB3, VIT, STIL, PCDHB14, GPA33, EAPP, DTX3L, OR5M3, TECPR2, CINP, FHL2, AGAP4, TNRC18, CEACAM4, BCS1L, PPP4R3C, LCTL,
TSPAN3, TENM2, CLEC4E, SERPINH1, PABIR3, HSPA1B, PCTP, XIRP1, CARD18, RLN1, SPATA21, NPFFR2, SLC26A4, NRCAM, KRTAP19-6, SPANXA1, SPANXA2, SPANXD, OR7C1, ITGA2B, DNM3, AKR1C1, CALHM6, ERVV-1, MOV10,
PIK3CG, MPP2, TMEM126A, RAB3C, DBI, NIT2, GPAM, HPDL, KLC1, PTGR1, IQCF3, PRKD1, SLC7A8, ZNF441, LRMDA, SPAAR, SNCA, ACTN4, PROS1, ARL13B, ZFP57, CCDC121, GABRG3, NDUFA12, RPRD2,
TIMMDC1, PRKCSH, RPS7, WTAP, ZNF2, CDY1B, CDY2B, THYN1, SLC13A4, CYP1B1, DEFB130A, DEFB130B, TAX1BP1, PALS2, OR2V2, CPA5, ZNF541, KCTD20, PXT1, OR13A1, CSMD3, HDAC9, SLC10A5, ADA, NR2F2,
EPCAM, SCG5, PBXIP1, SLC25A37, PMCH, MCM9, RAMACL, ERICH6B, DCX, INSL6, RNF138, MYH2, MYBPC2, METTL21C, WDR3, PAGE3, ACADVL, MYT1, LPGAT1, ZNF34, CBX8, ZNF729, SLITRK5, LYPD5, ZNF283,
SMAD1, LZTS3, DNAJC13, FCRL3, HOXC5, RFXAP, LRP2, MDN1, PARPBP, NUP37, EEF1B2, NDUFS1, TIGIT, EGF, SEC22A, SNAPIN, CRLS1, PRR9, ETFRF1, DNAI7, LOC105378220, IQCB1, ASPM, RAD51, UBE2Z,
CABIN1, GHR, EVI2A, LAMP5, YJU2, DDIAS, SLC35A5, TYRP1, CWC25, BDP1, VRK2, SLC19A3, TDRD6, TERF1, IREB2, SLC37A1, RUFY1, SERINC2, TMEM179B, RLBP1, LGSN, ZNF559-ZNF177, WBP1L, HADHB, HOXC13,
FAN1, MISP, PRRC2A, NAA40, PHLDB1, ZNF81, PRR27, INAVA, ACSL5, AKAP11, LSM4, DNAJC25, DNAJC25-GNG10, AQP4, MLKL, SLC35D2, SIDT1, MIMS2, ZIC3, RPUSD4, SIRAL1, SLC25A18, TARS2, TMEM156, CD302,
TNFRSF19, ZNF490, HDLBP, ESM1, SLIT3, HEPACAM2, MED12, OR2T6, AZIN2, AK2, SLC30A8, PI4KA, FAM236A, URI1, GNG11, VMA22, TTF2, LTV1, TMLHE, BECN2, BIRC3, ALPK3, CD163, CCDC28B, TXNRD3,
CLEC4A, INSL5, ZNF583, UNC13A, SACM1L, ZNF223, PSMD11, PMEL, WDR26, TFEB, OPLAH, AIG1, F2R, SPNS1, CNTNAP3, CNTNAP4, PCDHB3, MOCS2, OPRPN, TLR10, FTSJ3, HNRNPA3, APELA, CFAP70, ANKMY2,
RBM47, NRG1, DGKB, GMNC, CDH10, SUB1, H2AC11, NDUFB3, ZCCHC8, HYCC2, OR4D11, ZBTB6, ABCA12, GNRH1, SLC71A2, OR2H1, OR11A1, ENTHD1, RNF41, OLIG1, TMEM272, BLTP1, FRS2, PRB3, HTN3,
UNC13C, KRTAP26-1, MRAS, OR6C65, GABRA1, STARD8, SPTLC3, TMEM25, FAM184B, OR2M4, ENDOU, OR6C1, PRPF4, CDC26, ZNF575, EPGN, LMOD3, SMIM20, APOL6, MTR, MRPS22, LIPI, PAPOLA, PAX3, HMX2,
DYNLT5, SEMG2, TMCO6, LTBP1, KRTAP6-1, TRIM72, GIMAP2, MSR1, ZNF79, PPL, NTPCR, OR4A47, STEAP1B, KIAA0586, RHOH, NUP210L, MAP4K5, BPIFA2, THOC3, DRC2, CPB1, ELAPOR1, OS9, SLC25A15, NDRG1,
TRH, MS4A4E, RAP2C, MDH1B, FASTKD2, IFTAP, SERPINA10, DEUP1, HERPUD1, SYN3, OR2M5, SERPINB13, AADAT, MIPOL1, OR2A5, HAUS1, ATP5F1A, HTR3E, PCOLCE, SUN3, PTPRC, GPR84, PLXNB3, BCAS2, NLRP13,
SLC17A6, GPR21, MUC21, IFNE, ST6GAL1, MSANTD4, CLCN1, SCYGR1, CLCN5, HSPB8, PRDM13, TCN1, UBL7, GRAMD2B, OR6C2, RAB44, NTMT2, VWC2, PFDN1, WNT8A, POLH, ZNF518A, PDPK1, SSU72L1, SSU72L4,
TMEM167A, GPD1L, SYT4, KRTAP11-1, ZXDB, AKAP6, DDI1, SAMSN1, POC5, NDUFB6, CCNDBP1, ERN2, CHTF8, DERPC, FAM47E-STBD1, MMP14, GNA14, FGF23, TINF2, PCDHA12, SYS1, OXTR, MYH1, CXCL1, OR10J5,
POMZP3, PMVK, GDAP2, FGD2, KCNJ18, CMKLR2, FSD1, ETS2, RUNDC3B, TRIM51, SLC15A5, MAP1LC3C, MRO, SOX4, CCL19, ECHDC1, PTPN22, CDK5, GPR34, KIF5A, RBKS, FMO1, ALKBH1, SLIRP, PCDHGB2,
FAM221A, RNF141, SLFNL1, SDHC, AP4B1, MGAT5, SNRPD2, OR1L4, SP6, CHAC1, ARHGAP5, MEPE, GATC, TRIAP1, TYW5, WSB1, HLA-DRA, MYOF, PHF3, TRHDE, SMIM9, SLC25A36, OR2T2, CCDC198, CXCR6,
BCL2L15, FABP4, FBN2, KLRC4-KLRK1, PRCP, AP4E1, BMERB1, FAM204A, TTC29, POGLUT2, ASCL5, DGKQ, IL9, CDH12, ANKRD30B, CFAP276, FANCD2OS, TSGA13, GPR52, FRS3, TOMM6, RXFP2, CRH, HLX, DUSP19,
GTPBP1, GFY, PTH2, ABCA10, DKK4, ZBTB5, CCL4L2, ACCS, VPS35L, TMEM79, HSD3B2, EPS8, GPR171, KRTAP4-6, SYNRG, MTRF1L, VPS51, SNRNP48, CATSPERH, KLRC1, KRT31, ANKUB1, TRIM42, GNAT3, ZNF749,
OGFR, ACTR3C, NXF3, STX7, IL22RA2, UBXN2A, WDR11, CCNJL, TBX19, TAAR1, KLRF2, LPAR6, PCDHGA5, ECSCR, CTTN, SPRR2F, TERF2, ORMDL3, ZNF483, DYM, GPR6, POLR1B, OR8U1, IER3IP1, PPP1R17,
TRIM43B, TIRAP, IZUMO3, NAB1, DNAI4, SRPX2, FBXO8, PPBP, AIMP1, GINM1, NFE2, COPZ1, TMEM209, ZNF530, KRTAP1-5, WDHD1, GGN, ACADL, CABCOCO1, NLGN4Y, GATB, ARHGEF7, AMIGO2, RFPL4B, UBA7,
RGPD4, GSTA3, ERCC5, CEBPE, TRPC5OS, GZMA, SACK1G, IFIH1, ZNF728, ADAM17, ATP5IF1, HSD17B13, ATP5PB, EYA2, KIF14, CACNA1C, LYRM2, RBM46, ZNF142, JCAD, ARHGEF10, TMEM106B, HSD17B10, ITIH4, RGS22,
TC2N, PLAT, RHOBTB2, PPP1R9B, USO1, OR2F2, IGIP, CCDC184, ERICH2, RAB6C, CYP20A1, DHFR2, OR5P3, LIN7B, BMP15, RPL31, DQX1, OR56A1, GSPT2, ESF1, KBTBD8, PCNX4, DYRK4, SPRYD4, ZNF654,
WWTR1, SPATA18, PON2, ZC3H8, MUCL3, PRRC2C, SLC25A52, SELL, NOP58, SGCB, EXTL2, SLC30A7, BET1, HLA-DOA, TRAF1, NCAPG, SPANXN5, GJE1, SLX9, PLEKHM3, FEZF1, LANCL2, OR10X1, CDHR4, DKC1,
CMTM8, UTS2R, RFX8, RDH12, KRT74, GP6, SOAT1, UBE4A, PYDC2, XG, NAALAD2, COL19A1, VPS8, TARBP2, TRIM64B, KRTAP25-1, CDH15, EBNA1BP2, NUP93, GRB14, CDC42EP2, ULBP1, AP2B1, TMED5, CCDC18,
TGIF2LY, TGIF2LX, SAMTOR, TIFAB, CLEC4M, CACHD1, POGLUT3, IVL, BRIP1, VPS29, DCAF8, ITFG1, ADPRH, TULP4, PCK1, HSD17B2, MAGT1, DBR1, NUDT13, PNKD, MIS18BP1, WNT5A, INTS15, SERPINA2, LRRC43,
FOXD4L3, PCBP2, KRT83, RBMS3, HSD17B4, OR10G8, AGR2, NPIPB3, NPIPB4, SPOPL, PIN4, SERPINB11, FUNDC2, WDR20, HSP90AA1, DAD1, MCEMP1, TLCD4, SLC7A4, NDUFC2, KRCC1, OR6C68, FCGR2A, CNEP1R1, CD274,
FLACC1, DHDDS, ATP5MG, OR7G3, OR6B1, ERCC4, CFHR1, SPDYA, BNIP1, RTF2, MLF2, SNAI2, TMEM63B, PBRM1, CDC37L1, GTF3A, TMEM196, ACKR1, R3HCC1, DEFB123, CORO1C, OR52K1, RNF151, SMLR1, AOC3,
TBC1D3G, TBC1D3E, TAS2R39, GEMIN8, CLDN10, SMU1, TBX3, CXCL17, SYNJ1, PSRC1, JADE2, DCAF8L1, ACOT9, HHAT, GMDS, H2BC9, OR5B3, MAP3K3, SPATA31A1, SPATA31A7, SPATA31A5, SPATA31A6, GLIS3, RUNX1, PTCD2,
KCTD5, CCDC63, BTK, RPL36A, NUP35, ZNF229, MRPS18A, PRRG4, PFDN5, GBE1, GAR1, ATP6V1C1, KATNBL1, TIMM17A, SDHD, TIMM8B, HNRNPCL1, NLRX1, OR56B2, SLC4A5, ESRRB, SNX4, B4GALT4, PCDHA4, SH3BGRL,
NRG4, EIF2S2, PRKCQ, HNRNPM, ADIPOQ, TREX1, NHSL3, SDR42E1, MTX3, OR52E1, XIRP2, ACTR3, ODAD2, SLC5A7, DNAI1, CNGB3, DISP1, SKAP1, LAMA2, POLR3F, LZTS2, BPIFB6, OR4F15, AKR1C4, MS4A8,
MROH2B, SEH1L, KCNJ16, IL15, CIMIP3, ENAM, WFDC10B, COL6A6, LIPN, SOCS6, TFG, PA2G4, PXYLP1, FAM13A, PRRT1B, TOX3, AMELX, ATP5F1E, KLHL15, TMPO, MIGA1, PPP1R21, EVPLL, TP53, DCT
